Phenotype: Abnormal erythrocyte sedimentation rate
Species: Homo sapiens
Database: Human Phenotype Ontology gene annotations
Description: A deviation from normal range of the erythrocyte sedimentation rate (ESR), a test that measures the distance that erythrocytes have fallen after one hour in a vertical column of anticoagulated blood under the influence of gravity. The ESR is a nonspecific finding. An elevation may indicate inflammation or may be caused by any condition that elevates fibrinogen. A decreased ESR may be seen in polycythemia or in certain blood diseases in which red blood cells have an irregular or smaller shape that causes slower settling.
Identifier: HP:0025021
Synonyms: Abnormal ESR; Abnormal Westergren sedimentation rate
Parent terms: is a Abnormality of metabolism/homeostasis
Child terms with annotated genes: Elevated erythrocyte sedimentation rate (80); Decreased erythrocyte sedimentation rate (1)

Genes with this phenotype in their diseases (1):
- CCN6 (cellular communication network factor 6): Progressive pseudorheumatoid dysplasia (ORPHA:1159)

Genes in whose patients this phenotype was looked for and not seen (1):
- IRF4 (interferon regulatory factor 4): immunodeficiency 131 (OMIM:621097, 0/1)

Further genes annotated to more specific terms (81):
HLA-B IL36RN TGFB2 NLRP3 CARD10 NLRP12 FAS IL1R1 MIF IL23R C1QB HLA-DPB1 P4HA2 PTPN6 CTLA4 HLA-DRB1 PRKCD MVK STAT4 TNFRSF1A TREX1 MTTP MYD88 PLD4 IFNGR1
PLCG1 RNF31 NFKBIL1 CASP10 IRAK1 MLX SPP1 FLT3LG SLC22A4 IL2RA LPIN2 TLR4 UBA1 IL12A SHARPIN LACC1 CCR1 PSMB4 UBAC2 CIITA LBR ZNFX1 POMP IL10 IL12B
CD244 ANKRD55 PTPN22 MEFV PSMB8 IL37 STING1 ARPC1B NCF4 IL1RN SAT1 PTPN2 PRTN3 NOD2 COPA IL6 MAN2B2 TGFB1 ITK KLRC4 HLA-DPA1 SLC29A3 ADA2 CD247 ERAP1
AP1S3 IL12A-AS1 ELF4 LYN IL2RB C4A
